Phenotype: abnormal right lung accessory lobe morphology
Species: Mus musculus
Database: Mouse Genome Informatics, Mammalian Phenotype annotations of single-gene genotypes
Description: any structural anomaly of the right lung lobe which lies against the diaphragm and has a considerable volume residing in the left hemi-thorax
Identifier: MP:0009571
Synonyms: abnormal right lung cardiac lobe morphology; abnormal right lung infracardiac lobe morphology; abnormal right lung median lobe morphology; abnormal right lung postcaval lobe morphology
Parent terms: is a abnormal right lung morphology; is a abnormal lung lobe morphology
Child terms with annotated genes: absent right lung accessory lobe (2)

Genes whose perturbation gives this phenotype (3):
- Adcy9 (adenylate cyclase 9): Adcy9<tm1b(EUCOMM)Wtsi>/Adcy9<tm1b(EUCOMM)Wtsi>
- Gli3 (GLI-Kruppel family member GLI3): Gli3<Xt-J>/Gli3<Xt-J> PMID:9268579
- Adamts18 (ADAM metallopeptidase with thrombospondin type 1 motif 18): Adamts18<tm1(KOMP)Vlcg>/Adamts18<tm1(KOMP)Vlcg> PMID:31242448

Further genes annotated to more specific terms (2):
Zfpm2 Gli2
